Disease: endometrial serous adenocarcinoma
Species: Mus musculus
Database: Alliance of Genome Resources disease annotations
Description: A uterine corpus cancer that is characterized histologically by papillae with fibrovascular cores, marked nuclear atypia, psammoma bodies and cilia.
Identifier: DOID:5750
Synonyms: PAPILLARY CARCINOMA OF THE CORPUS UTERI; type 2 endometrial cancer; Type 2 endometrial carcinoma; Type II endometrial cancer; type II endometrial carcinoma; UPSC
Parent terms: is a endometrial adenocarcinoma; is a serous cystadenocarcinoma; is a uterine corpus cancer
Evidence codes: IEA electronic annotation

Associated genes (2):
- Brca2 (breast cancer 2, early onset): implicated via orthology, IEA based on BRCA2 (Hsa)
- Pole (polymerase (DNA directed), epsilon): implicated via orthology, IEA based on POL2 (Sce)
